# phospholipid biosynthetic process

Organism: Homo sapiens
Source: Harmonizome dataset GO Biological Process Annotations 2015
Set type: biological process

The chemical reactions and pathways resulting in the formation of phospholipids, any lipid containing phosphoric acid as a mono- or diester. (Gene Ontology, GO_0008654)

Genes (201):
DOLPP1, PIK3C2B, IMPA1, PGAP2, FIG4, PIP5K1B, SERINC1, SLC44A4, PTEN, PLA2G10, SLC44A5, MTMR7, PNPLA3, PLA2G1B, SERINC4, MBOAT7, PIK3C3, PCYT1B, LCAT, ETNK1, SGMS2, MGLL, PLBD1, TPTE2, VAC14,
MTMR3, PLA2G12A, PCYT2, GPAM, GPAT3, PI4KB, CHKB, SPTLC1, DPM1, MTMR2, LPIN1, PI4K2A, ATM, PIK3R1, AGPAT3, MTMR6, PLAAT3, PIGA, CDS2, DOLK, SLC44A2, PLA2G2A, PTDSS2, PITPNB, GPCPD1,
MBOAT2, PYURF, DGAT1, PIGF, PIGH, APOA2, ABHD5, AGPAT1, MTMR4, IDI2, DPM2, PLSCR1, INPP5D, PLA2G5, SAMD8, PGAP3, PIK3CA, SLC44A1, LPCAT4, ALOX15, FGF2, HADHB, AGPAT4, AJUBA, LPCAT3,
HADHA, PIK3R4, PLA2G2D, MTMR14, GGPS1, ACHE, PIP4K2B, APOA1, FAR1, PNPLA2, FDPS, PISD, PLD3, SERAC1, PIP5K1C, PTPMT1, MPPE1, GPD1L, CHPT1, LPIN3, CWH43, MVK, HEXB, TAMM41, PI4K2B,
INPP5K, INPP5J, LPCAT1, ARF3, AGPAT2, LCLAT1, SYNJ1, INPP4B, SLC44A3, FABP5, CDIPT, CHKA, MTM1, SERINC5, CRLS1, PIGY, ACSL6, PCYT1A, PIGC, DGAT2, PLA2G4C, PLB1, MVD, INPPL1, SACM1L,
PLA2G3, FITM1, PIKFYVE, SPTLC2, GPD1, PIK3R6, PIGB, SYNJ2, PI4KA, PLA2G6, AGPAT5, PLA2G2F, PIGZ, PEMT, PIGO, PLA2G4D, PIK3C2A, PLA2G4F, PLD4, CHAT, PPARD, SPHK2, PLCG2, PLD6, SRD5A3,
IDI1, GPAT4, PIGL, SH3YL1, PLA2G2E, PTDSS1, PIGG, LPIN2, PGS1, PNPLA8, PLD2, GNPAT, PLD1, DHDDS, PIK3R2, PIP5K1A, DGKE, PIK3CG, ISYNA1, MBOAT1, FADS1, PHOSPHO1, PIK3C2G, INPP4A, PLA2G4E,
ETNK2, SGMS1, PIK3R3, MTMR1, PIGU, FITM2, PIK3CB, LPCAT2, DPM3, OCRL, SLC27A1, ARF1, CD81, PLA2G4A, PIGV, PIP4K2A, LPGAT1, SELENOI, PIK3R5, PMVK, GPAT2, PIK3CD, CEPT1, INPP5E, CDS1,
TAFAZZIN

Link: http://amigo.geneontology.org/amigo/term/GO:0008654
